Phenotype: small notochord
Species: Mus musculus
Database: Mouse Genome Informatics, Mammalian Phenotype annotations of single-gene genotypes
Description: reduced size of the axial fibrocellular cord in embryos around which develops the vertebral primordia
Identifier: MP:0004710
Parent terms: is a abnormal notochord morphology

Genes whose perturbation gives this phenotype (2):
- Dact1 (dishevelled-binding antagonist of beta-catenin 1): Dact1<tm1.1Bnrc>/Dact1<tm1.1Bnrc> PMID:19701191
- Pt (pintail): Pt/Pt<+>; Pt/Pt
